microtubule binding
Candidozyma auris, Gene Ontology annotations

Binding to a microtubule, a filament composed of tubulin monomers.

Identifier: GO:0008017
Parent terms: is a tubulin binding
Child terms with annotated genes: microtubule plus-end binding (2); microtubule lateral binding (1)
Aspect: molecular function
Evidence codes: IEA electronic annotation

Genes annotated directly (2):
- B9J08_004258: contributes to, IEA
- B9J08_000155: contributes to, IEA

Genes annotated directly: enables, IEA (10):
- B9J08_000317
- B9J08_000811
- B9J08_002999
- B9J08_003387
- B9J08_003828
- B9J08_003988
- B9J08_004613
- B9J08_004970
- CJI97_002199
- CJI97_003462

Further genes annotated to more specific terms (2):
B9J08_002403, B9J08_000970
